# negative regulation of monooxygenase activity (GO:0032769)

Organism: Mus musculus
Source: miEAA, GO Annotations indirect mature

microRNAs (3):
mmu-miR-7a-2-3p mmu-miR-21a-3p mmu-miR-7a-1-3p
